DGIdb Drug Targets 2026
Organism: Homo sapiens
Source: Harmonizome
Sets of proteins targeted by drugs by data aggregation

METHIDATHION: AR
  An organothiophosphate insecticide that has formula C6H11N2O4PS3. (Chemical Entities of Biological Interest Ontology, CHEBI_34837)
PARAOXON: AR
  An aryl dialkyl phosphate where both the alkyl groups are ethyl and the aryl group is 4-nitrophenyl. (Chemical Entities of Biological Interest Ontology, CHEBI_27827)
ADENOSINE MONOPHOSPHATE: ADCY1, TRPM4
WRC-0571: ADORA1
MAVEROPEPIMUT-S: BIRC5
TFC007: HPGDS
TIOCONAZOLE: CYP8B1, AR
LACTOMEDIN 1: C5AR1
SARAKALIM: KCNJ8, ABCC9, ABCC8, KCNJ11
TRIBUTYLCHLOROSTANNANE: NR1H4, RXRA, NFE2L2, AR
VALNEMULIN: AR
FELYPRESSIN: AVPR1A
TOZADENANT: ADORA2A
YM 471: AVPR1B, AVPR2, AVPR1A
TOPOISOMERASE INHIBITOR: DDIT3, GSTP1, TOP1
REZVILUTAMIDE: AR
PLEVITREXED: BIRC5
URACIL: DPYD, AKR1B1, CCND1, MAPK1, ERBB2
FANDOSENTAN POTASSIUM: AR
EPLERENONE: ATP1A1, NR3C2
  A steroid acid ester that has formula C24H30O6. (Chemical Entities of Biological Interest Ontology, CHEBI_31547)
TULOBUTEROL: ADRB2
DBRD9: BRD9, CRBN
DIPYRITHIONE: KAT2A, HTT, VDR, NFE2L2, EHMT2, AR
SR-13668: GSK3B, AKT3, AKT1
ALUNACEDASE ALFA: ACE2
GLABRIDIN: BRCA1
  An isoflavonoid that has formula C20H20O4. (Chemical Entities of Biological Interest Ontology, CHEBI_5369)
CHLORMADINONE: AR
AEM-28: APOE
PBF-680: ADORA1
VIC 1911: AURKA, AURKB
